Organism: Homo sapiens
Source: miEAA, NPInter precursor

microRNAs (1):
hsa-mir-26a-1

microRNA set: C17orf51
